Organism: Homo sapiens
Source: CellMarker 2.0
Tissue: Hippocampus
Condition: normal

Marker genes (2):
- ENO2 (enolase 2): experiment (PMID 33875655)
- MAP2 (microtubule associated protein 2): experiment (PMID 33875655)

Cell type: Neuron, Hippocampus
Cell Ontology: CL:0000540
Papers: Transcriptomic analysis to identify genes associated with selective hippocampal vulnerability in Alzheimer's disease. Nature communications 2021 (PMID 33875655)
